Structure: mouth
Organism: Danio rerio
Source: Alliance of Genome Resources curated wild-type expression
Aspect: zebrafish anatomy
Identifier: ZFA:0000547
Parent terms: is a anatomical entity; is a surface structure; part of digestive system; part of oral region
Child terms with annotated genes: tongue (2); lip (35)

Genes expressed here (48):
- acvr2aa (activin A receptor type 2Aa): (Larval:Day 4, RNA in situ) PMID:15977175
- acvr2ba (activin A receptor type 2Ba): (Larval:Day 4, RNA in situ) PMID:15977175
- adcyap1a (adenylate cyclase activating polypeptide 1a): (Pharyngula:Prim-15, RNA in situ) PMID:12483690
- adipor1a (adiponectin receptor 1a): (Hatching:Long-pec, RNA in situ) PMID:18489000
- adipor1b (adiponectin receptor 1b): (Hatching:Pec-fin, RNA in situ) PMID:18489000
- apoeb (apolipoprotein Eb): (Hatching:Long-pec, RNA in situ) PMID:25633982; (Larval:Day 5, RNA in situ) PMID:25633982; 2 more
- aqp10b (aquaporin 10b): (Larval:Day 4, RNA in situ) PMID:30951885
- bmp7b (bone morphogenetic protein 7b): (Hatching:Long-pec, RNA in situ) PMID:18602348; (Hatching:Pec-fin, RNA in situ) PMID:18602348
- caspa (caspase a): (Hatching:Long-pec, RNA in situ) PMID:12464617
- caspb (caspase b): (Larval:Day 5, RNA in situ) PMID:30076291; (Larval:Protruding-mouth, RNA in situ) PMID:30076291; 1 more
- ccl33.2 (chemokine (C-C motif) ligand 33, duplicate 2): (Adult, RNA in situ) PMID:29760055
- ccl33.3 (chemokine (C-C motif) ligand 33, duplicate 3): (Adult, RNA in situ) PMID:29760055; (Larval:Day 6, RNA in situ) PMID:29760055; 1 more
- col15a1b (collagen, type XV, alpha 1b): (Hatching:Long-pec, RNA in situ) PMID:21044700
- disp1 (dispatched RND transporter family member 1): (Pharyngula:Prim-15, RNA in situ) PMID:19948063
- edar (ectodysplasin A receptor): (Larval:Protruding-mouth, RNA in situ) PMID:24821783
- edaradd (EDAR associated via death domain): (Larval:Protruding-mouth, RNA in situ) PMID:24821783
- fosab (Fos proto-oncogene, AP-1 transcription factor subunit b): (Larval:Day 4, RNA in situ) PMID:36077499
- gna14a (G protein subunit alpha 14a): (Larval:Protruding-mouth, RNA in situ) PMID:21242316
- gnaia (guanine nucleotide binding protein (G protein), alpha inhibiting activity polypeptide a): (Larval:Protruding-mouth, RNA in situ) PMID:21242316
- irf6 (interferon regulatory factor 6): (Larval:Protruding-mouth, RNA in situ) PMID:15939375; (Larval:Day 5, RNA in situ) PMID:15939375
- lpla (lipoprotein lipase a): (Larval:Day 5, RNA in situ) PMID:24905963; (Larval:Day 4, RNA in situ) PMID:24905963
- megf6b (multiple EGF-like-domains 6b): (Hatching:Long-pec, RNA in situ) PMID:33026655
- myod1 (myogenic differentiation 1): (Larval:Protruding-mouth, RNA in situ) PMID:26042028
- pax7a (paired box 7a): (Larval:Protruding-mouth, RNA in situ) PMID:26042028
- pdgfaa (platelet-derived growth factor alpha polypeptide a): (Pharyngula:Prim-15, RNA in situ) PMID:18264099
- pdgfab (platelet-derived growth factor alpha polypeptide b): (Pharyngula:Prim-15, RNA in situ) PMID:18264099
- pdgfc (platelet derived growth factor c): (Pharyngula:Prim-15, RNA in situ) PMID:18264099
- plcb2 (phospholipase C, beta 2): (Adult, RNA in situ) PMID:16274966
- plekhh1 (pleckstrin homology, MyTH4 and FERM domain containing H1): (Pharyngula:Prim-5, RNA in situ) PMID:17065323; (Segmentation:26+ somites, RNA in situ) PMID:17065323
- pycard (PYD and CARD domain containing): (Hatching:Long-pec, RNA in situ) PMID:12464617
- runx3 (RUNX family transcription factor 3): (Hatching:Long-pec, RNA in situ) PMID:17013873; (Larval:Day 4, RNA in situ) PMID:17013873; 1 more
- s100a10b (S100 calcium binding protein A10b): (Larval:Day 5, RNA in situ) PMID:18275604
- satb2 (SATB homeobox 2): (Larval:Protruding-mouth, RNA in situ) PMID:21089028
- septin10 (septin 10): (Hatching:Long-pec, RNA in situ) PMID:39672481
- septin12 (septin 12): (Hatching:Long-pec, RNA in situ) PMID:39672481
- sh3bgrl2 (SH3 domain binding glutamate-rich protein like 2): (Larval:Day 4, RNA in situ) PMID:27233781
- shha (sonic hedgehog signaling molecule a): (Pharyngula:Prim-15, RNA in situ) PMID:19948063
- slc14a2 (solute carrier family 14 member 2): (Larval:Day 4, immunohistochemistry) PMID:19279128
- tas1r1 (taste receptor, type 1, member 1): (Adult, RNA in situ) PMID:16274966
- tas1r2.1 (taste receptor, type 1, member 2, tandem duplicate 1): (Adult, RNA in situ) PMID:16274966
- tas1r2.2 (taste receptor, type 1, member 2, tandem duplicate 2): (Adult, RNA in situ) PMID:16274966
- tas1r3 (taste receptor, type 1, member 3): (Adult, RNA in situ) PMID:16274966
- tas2r200.1 (taste receptor, type 2, member 200, tandem duplicate 1): (Adult, RNA in situ) PMID:16274966
- tas2r200.2 (taste receptor, type 2, member 200, tandem duplicate 2): (Adult, RNA in situ) PMID:16274966
- tfe3b (transcription factor binding to IGHM enhancer 3b): (Hatching:Long-pec, RNA in situ) PMID:21932325
- trpm5 (transient receptor potential cation channel, subfamily M, member 5): (Adult, RNA in situ) PMID:17885593; (Juvenile:Days 45-89, RNA in situ) PMID:17885593
- unc5cb (unc-5 netrin receptor Cb): (Pharyngula:Prim-25, RNA in situ) PMID:23806443; (Hatching:Long-pec, RNA in situ) PMID:23806443
- vgll2a (vestigial-like family member 2a): (Hatching:Long-pec, RNA in situ) PMID:21741961; (Hatching:Pec-fin, RNA in situ) PMID:21741961

Further genes annotated to more specific terms (32):
- ascl1a (achaete-scute family bHLH transcription factor 1a)
- bdnf (brain derived neurotrophic factor)
- calb2b (calbindin 2b)
- cd36 (CD36 molecule (CD36 blood group))
- gna11a (G protein subunit alpha 11a)
- gna11b (G protein subunit alpha 11b)
- gna12a (G protein subunit alpha 12a)
- gna13a (G protein subunit alpha 13a)
- gna13b (G protein subunit alpha 13b)
- gna14 (G protein subunit alpha 14)
- gna15.1 (G protein subunit alpha 15, tandem duplicate 1)
- gna15.2 (G protein subunit alpha 15, tandem duplicate 2)
- gna15.4 (G protein subunit alpha 15, tandem duplicate 4)
- gnai1 (G protein subunit alpha i1)
- gnai2a (G protein subunit alpha i2a)
- gnai2b (G protein subunit alpha i2b)
- gnai3 (G protein subunit alpha i3)
- gnal2 (guanine nucleotide binding protein (G protein), alpha activating activity polypeptide, olfactory type 2)
- gnas (GNAS complex locus)
- gnav1 (guanine nucleotide binding protein (G protein) alpha v1)
- gnaz (G protein subunit alpha z)
- icn (ictacalcin)
- icn2 (ictacalcin 2)
- krt15 (keratin 15)
- krt5 (keratin 5)
- mir200a (microRNA 200a)
- rltgr (RAMP-like triterpene glycoside receptor)
- s100a10a (S100 calcium binding protein A10a)
- s100b (S100 calcium binding protein, beta (neural))
- s100s (S100 calcium binding protein S)
- s100t (S100 calcium binding protein T)
- s100z (S100 calcium binding protein Z)
